4-alpha-hydroxytetrahydrobiopterin dehydratase activity
Rattus norvegicus, Gene Ontology annotations

Catalysis of the reaction: (6R)-6-(L-erythro-1,2-dihydroxypropyl)-5,6,7,8-tetrahydro-4a-hydroxypterin = (6R)-6-(L-erythro-1,2-dihydroxypropyl)-7,8-dihydro-6H-pterin + H2O.

Identifier: GO:0008124
Synonyms: 4a-hydroxytetrahydrobiopterin dehydratase activity; pterin-4-alpha-carbinolamine dehydratase activity; pterin-4a-carbinolamine dehydratase activity
Parent terms: is a hydro-lyase activity
Aspect: molecular function
Evidence codes: EXP inferred from experiment; IBA biological aspect of ancestor; IDA direct assay; IEA electronic annotation; TAS traceable author statement

Genes annotated directly (1):
- Pcbd1 (pterin-4 alpha-carbinolamine dehydratase 1): enables, IDA PMID:1465414; EXP PMID:8444860; TAS PMID:8618906; IEA; 1 more
